Disease: cervical mucinous adenocarcinoma
Species: Caenorhabditis elegans
Database: Alliance of Genome Resources disease annotations
Description: A cervical adenocarcinoma that derives from mucin producing epithelial cells.
Identifier: DOID:3701
Parent terms: is a mucinous adenocarcinoma; is a cervical adenocarcinoma
Evidence codes: IEA electronic annotation

Associated genes (1):
- par-4 (Serine/threonine-protein kinase par-4): implicated via orthology, IEA based on STK11 (Hsa)
